microRNA set: regulation of intracellular protein transport (GO:0033157)
Species: Mus musculus
Database: miEAA, GO Annotations indirect mature

microRNAs (15):
mmu-miR-149-5p, mmu-miR-223-3p, mmu-miR-297b-3p, mmu-miR-323-3p, mmu-miR-466a-3p, mmu-miR-466d-3p, mmu-miR-466e-3p, mmu-miR-466n-3p, mmu-miR-467g, mmu-miR-568, mmu-miR-669f-3p, mmu-miR-669m-3p, mmu-miR-703, mmu-miR-760-3p, mmu-miR-7b-5p
